# GATA1 binding targets

Organism: Arabidopsis thaliana
Source: Plant Cistrome DAP-seq (O'Malley et al. 2016)
Assay: DAP-seq on PCR-amplified, unmethylated leaf genomic DNA
Peaks: 1784
Target rule: peak summit from 1,000 bp upstream to 200 bp downstream of the gene start

Genes with a peak near their start (517):
AT5G38212, ORP1D, AT3G46600, RAN3, AT4G39670, AT4G03090, AT5G44330, UBC30, AT5G66270, AGD6, AT5G56810, AT1G01230, AT1G57620, PEPC1, MIR822, CAX4, AT3G59980, AT1G64500, AT4G15563, EMB3126, AT1G06630, CRB, DRP3A, AT1G53660, AT1G12830,
Hrd1A, AT1G04430, SNM1, PPAN, KINESIN-13A, AT3G52765, MTO3, AT5G14050, AT3G56830, AT1G28870, AT2G02410, AT2G25350, AT1G53210, AT1G76185, AT5G42090, APY1, TUA2, AT2G37960, AT5G25070, SYTA, AT4G29200, AT4G01865, RABH1e, AT5G35740, AT4G21140,
TUA3, SMT1, AT1G73160, AT5G61620, AT4G18060, GH9B1, AT1G14315, TKI1, PLC4, CYP79A4P, AT3G50900, UGD3, PyrD, CEN2, MIR162a, KUP5, CSLC6, AT3G43432, VAP27-1, ARI15, AT5G46630, PPCK1, AT3G25099, AT5G40040, AT5G10340,
AT5G52980, AT3G01160, AT3G25720, OTP85, SPR1, AT1G32220, DET1, AT2G07687, AT5G58000, AT3G58180, AT1G52590, MEE55, AT4G12840, AT1G76570, AT4G14160, AGP30, AT2G30120, AT1G21738, AT1G74370, AT1G61790, ALS3, AT1G07070, AT4G09190, AT3G24070, AT2G29210,
AT5G63250, GTE2, AT4G21020, AT1G47885, RPA70D, EGY2, AT2G16630, AT4G01200, AT3G01400, AT5G48412, AT2G13550, FACE2, AT4G31480, AT5G43455, AT1G01830, EXT3, AT5G43670, AT5G49540, AT2G15240, AT3G56750, AT5G19221, AT5G54910, AT5G25080, APG2, JAX1,
AT1G20790, NUDT16, AT1G52350, FDM3, LIP1, AT1G28880, RLP7, AT1G34315, GONST4, ACBP6, AT3G54400, AT2G40120, NUDT11, AT5G45560, PEN2, WRKY10, AT1G70270, XRCC3, AT2G01023, AT1G55630, PMT1, AT3G49720, AT2G18980, AT5G37930, MIR156d,
RAB11c, UBQ1, DRL1, AT2G17705, AT1G50760, AT5G63260, AT2G44198, AT5G07572, AT3G13062, AT2G25430, RS31a, AT1G45163, CPK2, AT3G61010, AT4G21010, AT1G47655, SEP2, AT3G12590, AT1G04420, APG9, AT1G14225, AT2G17442, PMP, ATE1, AT1G71940,
SAM1, LETM1, AT3G62422, AT1G65180, AT3G45710, AT2G01010, AT1G07310, AT2G04305, AT2G01100, BLOS2, DAL1, AT4G35940, AT3G13061, AT3G01323, ADK2, CHX11, AT5G27710, GRF3, AT5G20885, AT5G42530, AT3G41979, GATA29, AT4G08740, ABCI17, AT1G20515,
DET3, AT4G02540, AT5G26680, AT1G30880, AT3G10526, SHM4, AT4G40040, AT5G04390, GID1C, ATRER1A, AGL104, AT1G27540, TRX z, AT5G11820, MLO14, AT5G37990, AT2G10950, iqd33, AT1G20070, AT4G02725, U2.6, AT4G26960, AT1G20460, RLP29, AT5G52700,
CSI1, AT3G46875, AT2G33950, AUG5, AT5G52990, AT4G12940, WRKY17, NBS1, CFIM-25, ENOC, AT3G16990, AT1G04840, ALG12, AT2G38740, AT3G21215, AT3G43240, AT5G27967, AT1G72030, ARF3, AT1G77840, AT2G24780, AT4G35820, AT3G50123, AT5G59945, ORC1B,
MORF4, AT1G53410, AT4G00390, QUL1, PDF2, AT4G34215, AT2G11405, AT4G14920, AT5G35160, AT1G52800, VLN1, AT3G10350, MIR172b, AT2G30050, ADL6, HTA11, AT1G64490, AT5G17190, TFIIIA, AT3G15300, AT5G27230, AT1G79420, PDIL1-1, AT2G35640, MEF1,
AT3G05220, AT1G79100, AT5G47480, AT1G52640, AT4G32285, RWA2, AT1G66070, AT1G63840, SIP1;2, REME1, AT4G24370, HSP91, AT1G48580, AT5G54920, AT5G17680, AT5G17960, AT1G17450, CYP5, EICBP.B, PGK, TPR7, JAZ12, TSC10A, AT1G76640, LGO,
SAC52, AT4G08730, AT3G57785, AT2G44200, WIP1, HEI10, AT3G62280, AT1G57590, AT1G04780, GRF2, AT1G14230, CNX1, NPX1, AT5G32440, BZIP53, AT3G45940, AT5G23550, ERD6, AT1G23700, AT3G24612, AT4G31470, AT1G52600, AT5G57460, AT1G25375, TUB1,
HSBP, GXM2, GTE7, HAP6, NDL1, SMT3, MUR1, AT4G12270, ARAD2, AT2G40280, Hsp70-15, AT3G14780, AT3G62370, AT1G03670, AT2G46810, AT4G33540, AT5G51440, AT1G10400, UGD2, AT5G13720, CHX17, LBD8, AT4G26470, AT1G17430, AT3G24929,
AT5G05720, AT1G51400, AtLEA4-1, AT2G10921, AT4G12850, AT3G42786, COL3, MEE53, AT1G20735, AT2G41360, PSD1, SETH2, NDA2, DOT3, AT3G61715, AT1G74929, AT3G16750, AT5G38890, AT1G28850, VTI1B, GTE3, TOZ, AT3G62285, ATRER1C1, MSRB9,
AT4G18070, AT1G61170, AT5G09450, AT5G52620, AT3G18779, HXK1, p24beta2, BGLU22, ARFA1F, DL1C, MYB89, EYE, AT1G52790, AT5G28465, AT4G40042, U2.3, ITPK1, AT1G34041, AT1G72020, WRKY36, AT5G60820, MTHFR1, AT4G24380, PDIL5-2, MIR403,
AT3G17400, STR16, SOUL-1, AT5G01800, AT1G61780, SCPL27, GASA4, AT1G62020, GH9B5, AT5G09445, AT2G45403, AT3G28715, AT3G22470, AT4G01650, AT2G14835, AT4G18030, AT1G28860, UBC16, AT2G07521, AT2G39960, AT3G59070, YSL7, AT3G08630, AT1G78895, AT5G17270,
GATA11, SCD1, AT1G04700, NPR4, AT5G24480, AT3G59590, AtkdsA1, AT5G35926, AT3G61180, CJD1, AT4G34790, PRA1.G1, QQS, AT5G48710, AT4G18080, AT5G54200, SPPL4, AT1G20795, HMGB6, MCC1, FLA14, IDD14, HCF101, AT4G23470, AT4G12640,
AT1G13460, AT1G52360, AT1G11620, GGT4, AT4G16710, AT2G25305, AT2G22900, NFXL2, RCE1, AT1G71410, ABCB11, IAA34, SUT2, AT5G65570, AT1G56140, AT5G16300, AT4G39672, AT1G52650, AT5G59450, AT5G08580, PR5, AT5G42150, AGL93, AT2G31725, AT1G50000,
AP19, AT5G45290, TBL6, AT2G34150, AT1G78800, AT1G44085, AT3G29633, AT5G09443, AT1G09640, AT5G24490, AT2G46490, FTSH12, AT2G16225, LOG7, LCR53, AT3G24150, AT4G09120, U2.2, AT4G17420, AT2G29040, AT4G22580, AT3G07790, AT4G12930, AT1G34340, dNK,
AT4G14272, RABG3A, RMI1, ATGRIP, AT5G14430, AT2G08986, AT4G27840, ARI11, AT3G16650, c-NAD-MDH1, AT1G61860, AT5G27300, AT5G40880, AT1G50575, AT3G47850, AT3G51200, MSRB7

Family: C2C2gata
Product: GATA transcription factor 1
GEO sample: GSM1925205
